glucuronoside catabolic process (GO:0019391)
Homo sapiens, miEAA, GO Annotations indirect mature

microRNAs (16):
hsa-miR-136-5p hsa-miR-16-5p hsa-miR-26b-5p hsa-miR-3606-3p hsa-miR-3671 hsa-miR-449b-3p hsa-miR-4766-5p hsa-miR-513a-3p hsa-miR-513c-3p hsa-miR-515-5p hsa-miR-5189-3p hsa-miR-519e-5p hsa-miR-607 hsa-miR-629-3p hsa-miR-6884-3p hsa-miR-760
